Retinoblastoma
Homo sapiens, Harmonizome dataset DisGeNET Gene-Disease Associations

A retinal cell cancer and malignant neoplasm of retina and neuroblastoma and neuroendocrine tumors that derives_from the tissues of the retina. (Human Disease Ontology, DOID_768)

Link: https://www.disgenet.org/browser/0/1/0/C0854914
Set type: disease
Association: gene-disease associations curated from genetic association studies
Measurement: genetic association by data aggregation from genome-wide association and other genetic association studies

Genes (729):
GAS6, TIGAR, NFKB1, ACVR1C, BCL6, NOVA2, CDC25C, FASN, GDF10, SMAD2, BRS3, MAP2K7, PRC1, ESR1, IDH2, RBMY1D, BRAF, WNK1, GLI1, TBX1, VEGFA, HDGF, TRAF3, MAFK, THY1,
CTCF, AZIN2, CINP, HDAC9, SRGAP2, KLF6, GRK3, HSPA4, REL, CCNG1, PRKN, SRC, TSC2, CHRM5, VDR, IGF1, POMC, RCVRN, ANAPC2, DRAM2, ASS1, OTX2, NF2, RB1CC1, TPT1,
RAB3GAP1, SERPINF1, DNMT3B, CRYAB, E2F3, RPS6KB1, CADM2, NUP153, MECOM, CRHR2, IL2, SUB1, GPC6, TFAP2A, DCT, WNT10B, PRMT5, TCHP, ATRX, CEACAM7, ID2, THBS1, GLI3, TNFRSF1B, GTF2H5,
LMO7, GTF2H1, SYK, MAPK8, FANCB, GADL1, CDK6, COL18A1, OAT, RPS27A, CADM1, PLAG1, IFI27, PON1, MSH2, APC2, PHF20L1, TPO, STX17, FAS, CDH11, MELK, TRPM7, SOX17, CAV1,
SMARCA4, MCM7, FGF1, EFNA2, POTEF, PTEN, MTAP, SIN3A, HMGB1, AGT, KPNA2, PTGES3, HMGB2, TGFB1, F3, HCLS1, SLC26A4, UPF1, EIF4E, FBXW11, RBP3, RAD51, GDF3, NEK2, DDX53,
WNT3A, HPGDS, SREBF1, LASP1, DEK, RET, KNG1, TYR, ELN, MDM4, TCF19, MTR, PPARD, CDK5R1, MAPK14, SIGLEC7, COMMD3-BMI1, FGFR1, CASP8, CDK1, RBM45, EXO1, SOD1, NTRK1, CSF2,
CXCR4, IRS1, SLCO6A1, SLC5A5, SUCLA2, MRTFA, ARID4B, KCNIP3, SLC25A23, C1QL1, APC, HDAC1, HSF1, E2F5, STAT3, RPE, CDT1, AANAT, RBBP9, ADAM19, KIF14, MBTPS1, CDC25A, ATR, FGF13,
MUL1, TP73, LIG4, CDK2, MICA, FOXM1, RS1, HELLS, CKS1B, ANOS1, MDM2, EDNRA, PIK3R3, RASSF6, TMED10, EP400, RTEL1, H2AX, LEP, LATS2, CBR3, CDH17, RB1, WT1, NPY,
NF1, UBC, EBP, RELN, LIN9, DDX5, ERBB2, AIMP2, SEMA6A, ROCK1, DDX1, CHRM3, IFNG, ASMT, RUNX2, BBC3, SRSF3, CDC73, SQSTM1, BDNF, CDX1, GLB1, SLC6A2, WNT1, BAG1,
HNF4A, BECN1, TFRC, LRG1, NKTR, ACTB, TFF1, RHO, EAF1, HIC1, RBMY1A1, MMUT, PIK3CA, MBD2, MYB, DICER1, EPCAM, CAPN5, PCBP4, USP22, TPM3, CBX1, RBBP8, PPM1K, MXI1,
UHRF1, STC1, HLA-G, E2F4, ADIPOQ, TRIP11, PSIP1, TFAP2B, EVPL, TYMS, ACY1, UBE2B, MCL1, KMT2D, E2F1, FAP, TP53, BAX, BCAR1, DUSP2, IGF1R, MYCL, CLDN1, HSP90AA1, NFE2L1,
NUP62, CGA, APOC2, PIWIL4, LDHA, CCND3, TMED7-TICAM2, TNFSF10, TYRO3, F9, TFDP1, CYFIP2, EGFR, EZH2, SP1, CDC25B, CCNA1, TERT, VRK1, FOLR1, LIN28A, DAXX, IGF2, MGMT, ARR3,
IL23A, SMAD4, MYCN, SMARCB1, GJA3, ENO2, RAF1, MCM2, HSPB2, LYVE1, EI24, NT5C2, KHSRP, PPP1CA, KRT8, PCNA, PPM1D, MCM6, PAG1, CASP3, SMURF2, PDCD4, TG, APOD, HSPB1,
CCL2, ARHGAP24, TOPBP1, ADRB3, NEUROG1, CCNB1, AKT1, ATF3, SLC5A6, LGALS3, REG1A, CLU, SNCG, GATA1, ALB, BMI1, CDKN2A, KIF13A, CEBPD, FADD, ELK3, PSMD10, RBP2, DCTN4, HMGA2,
NRF1, CEACAM3, FOLH1, ARID3B, NGF, DIXDC1, CDKN1A, COX8A, ATAD2, CTNNB1, APRT, RGCC, CRB1, LINC02210-CRHR1, IGFBP3, FOXO3, PSG2, MPG, ESR2, FGFR3, CDKN1C, IL31, GSTK1, PTPN14, MYC,
ULBP2, PRAP1, TGFB2, LAMTOR1, POLDIP2, MTOR, MED4, THOC1, E2F2, RBBP4, SH2B1, RUNX3, KLRC4-KLRK1, SMAD3, ZEB2, FUT7, MAPK3, MTDH, LCP1, TP63, PDE3B, MMP1, HLA-A, TRIM27, STAT1,
WWTR1, CDC37, MPZL2, KDR, PDGFA, RFC1, FANCM, ADRA1A, NPM1, OPN1LW, NOS2, SLPI, TIMP1, TRPA1, CTNND1, SLC7A5, CDH13, STC2, PHOX2B, SCGB3A1, PROM1, SH3BP4, ZBTB5, ATG5, TFF3,
SOX4, PDK1, OTUD4, BRD2, TNF, PRDM2, PLAGL1, BAG3, RNF19A, TICAM2, ESD, PIK3R1, MTTP, MEN1, BCORL1, MMP2, PGPEP1, GHRHR, STMN1, UBE2I, BGN, INTS6, PSMD9, BNIP3, LPAR2,
SAG, SYP, NEDD9, HIF1A, CEP57, HLF, ADCYAP1R1, FOXO1, CREBBP, CDK9, AKAP12, NOLC1, UBE2C, RBL1, HRAS, ACKR3, ENO1, ILK, TBX5, IL1B, HSPB3, NOTCH1, HMGA1, SSTR4, ZFPM2,
BCL3, TGFBR2, EEF1E1, KIF4A, ICAM1, TGFBI, KLRK1, XRCC4, COIL, SOAT1, PGF, MMP15, LOX, PRDM16, PLAU, CD44, HOXB5, EWSR1, MMP3, LMNA, FOS, BRD4, ABCE1, CRK, PRB2,
MTHFR, MKI67, SIRT1, RBBP7, UCN, NRAS, ATM, MAPK1, BRCA2, MYBL2, TRPV1, ZCCHC2, ABCG2, CDKN1B, NUP205, DHFR, ABL1, KRAS, HTR2A, GPR42, PIAS4, NEK6, CASP5, RALGAPB, CEACAM5,
CRH, ENDOG, NME1, SCYL1, IL2RB, PLK3, CD274, NCAM1, L1CAM, ZNF329, CDK5, ZNF266, KRT19, FOXL2, SKP2, LMO2, DAP, RPL34, CXADR, CSE1L, TCF3, PSMG1, MFAP1, MYOD1, KDM5A,
ERCC2, IL24, BRCA1, PLXNA2, CD82, MEFV, SUV39H1, TMED7, KDM6A, PPARG, PIWIL1, PRKCB, RNASE3, POU5F1, IGFBP2, CETN2, CEMIP, ODC1, CIB1, RECQL4, CDCA7, GRAP2, EPHB1, ADCYAP1, MSN,
MKKS, CHEK1, SST, ELL2, LY9, ZHX2, ALK, PLK1, CDKN3, RBP1, ATRAID, RNF40, PECAM1, ZNF197, LMNB1, A2ML1, CCND2, CDKN2D, HDAC4, CUL2, LIPG, SOX2, SATB1, IL17A, PTGS2,
WIF1, ARHGEF1, CRHR1, PTPA, CCNE1, DCTN6, TPPP2, PIK3CB, AHSA1, MT-CO2, DDIT3, AR, ABCC4, CCK, VHL, DNMT1, NEK7, CA9, KIT, ABCA4, BCOR, SLC12A9, PI3, DDX3X, POLD1,
PRB1, RASGRF1, MZB1, H1-0, PRDM1, S100A4, TNFRSF8, SLC19A1, CCND1, IFNB1, CASK, CXCR6, CFL1, ABCB1, COPS5, RBL2, GPI, AIPL1, CDKN2B, TBPL2, ZNRD2, INSM1, PGP, PTK2B, CD40,
ZEB1, TACR1, SOST, PTPN12, IGF2R, WEE1, PIK3CD, PFDN4, PAX6, PIGF, CBLL2, FGF2, BMP4, IL6, MLH1, SRCAP, IL3, MIB1, ROS1, ADRA2B, MVP, MRPL28, CADM3, CLDN8, DAB1,
NXT1, TFF2, CHEK2, APEX1, MAD2L1, EAF2, KHDRBS1, CCNDBP1, JAG1, CLDN7, CRX, MED23, DNM1L, TIAM1, E2F8, CUX1, TBCEL, DNMT3A, GRB10, PIK3CG, RBBP6, TRIM59, BCL2, ELF4, SGSM3,
ELOF1, AGFG2, FGF9, PNPLA2, RRAS, DUSP1, SMARCA1, AKAP8, CDKN2C, IDH1, EPHB2, RARA, DCC, KDM4A, XPO1, MMP9, NAPG, IL1A, TAFAZZIN, ELF1, RGPD2, FSTL1, ELAVL2, ABCB6, CDK4,
RASSF1, GFAP, FGFR2, NOL7
